Organism: Danio rerio
Source: ZFIN single-gene phenotypes, by affected structure or process
Aspect: biological process

Genes whose perturbation gives this phenotype (1):
- ift54 (intraflagellar transport 54): (decreased rate) traf3ip1<tp49d/tp49d> ZDB-PUB-151022-2

Phenotype: microtubule polymerization
The addition of tubulin heterodimers to one or both ends of a microtubule.
Identifier: GO:0046785
Synonyms: microtubule assembly
Parent terms: is a microtubule polymerization or depolymerization; is a protein polymerization; is a supramolecular fiber organization
